Gene set: FOXM1 26100407 CHIP-SEQ Hek293 Flp-In Human
Species: Homo sapiens
Database: Enrichr library ChEA 2022
Study: PMID:26100407
Set type: target genes near binding peaks of a transcription factor in ChIP experiments
Resource: https://maayanlab.cloud/chea3/

Genes (1577):
AAAS, AACS, ABCB10, ABHD12B, ABT1, ACAP3, ACBD3, ACBD6, ACOT11, ACP6, ACTN1, ACTN4, ACTR10, ADAM12, ADAMTS18, ADAMTS6, ADD2, ADD3, ADIPOR2, ADK, ADM, ADRA1D, AFAP1, AGBL5, AHCYL1,
AHRR, AK2, AKAP11, AKT2, AKT3, ALDH7A1, ALDOA, ALX1, AMOTL1, ANK1, ANK2, ANKFY1, ANKRA2, ANKRD29, ANKRD33B, ANKRD46, ANKRD6, ANO6, ANP32A, ANP32E, AP2S1, AP3S2, APAF1, APOBEC4, APP,
ARF6, ARHGAP15, ARHGAP17, ARHGAP20, ARHGAP26, ARHGAP32, ARHGAP5, ARHGEF1, ARHGEF10L, ARHGEF11, ARHGEF12, ARHGEF16, ARHGEF17, ARID1A, ARID1B, ARID2, ARID3B, ARID5B, ARK2C, ARL14, ARL15, ARL2, ARL9, ARMC3, ARMC5,
ARMC7, ARRDC4, ASAH2, ASCC1, ASCC3, ASCL4, ASPH, ASPSCR1, ATAD3A, ATE1, ATF1, ATF6, ATF7IP, ATF7IP2, ATG4B, ATG5, ATL2, ATP13A3, ATP1A1, ATP6V1C1, ATP6V1G2, ATPAF1, ATR, ATXN1, ATXN7L2,
AURKAIP1, AUTS2, AXIN1, B4GALT4, BAHCC1, BASP1, BAZ2A, BBC3, BBOX1, BCL11A, BCL3, BCL9, BCOR, BCORL1, BEND6, BEST3, BHLHA9, BHLHE41, BICD1, BLM, BLVRB, BMF, BMI1, BMPER, BMPR2,
BMS1, BNIP2, BPNT1, BRD2, BRSK2, BTBD10, BTBD19, BTG1, BTG3, BTN2A1, BZW1, CA5A, CABLES1, CACNA2D1, CACNA2D3, CACYBP, CADM1, CALCOCO1, CALCR, CALM1, CALM3, CALML3, CALY, CAMK2D, CAMKK1,
CAND1, CAP2, CAPN2, CAPNS1, CAPZA1, CARD11, CARD8, CBX6, CCDC146, CCDC28A, CCDC6, CCDC63, CCDC85A, CCDC88C, CCNF, CCNL1, CCNT1, CCNY, CD109, CD180, CD2AP, CD300A, CD300LB, CD300LF, CD83,
CDAN1, CDC25A, CDC25B, CDC27, CDC42, CDC42BPA, CDC42EP1, CDC42EP2, CDC42SE2, CDCA3, CDCA8, CDH2, CDK19, CDK5RAP3, CDKL1, CDKN1B, CDKN2C, CDYL, CDYL2, CEBPA, CECR2, CELSR3, CENPA, CENPL, CEP120,
CEP350, CEP70, CERKL, CETN3, CFLAR, CH25H, CHD2, CHD3, CHD6, CHD8, CHI3L2, CHMP4B, CHP2, CHRD, CHRM5, CHRNB4, CHST3, CIT, CITED2, CKAP5, CKS1B, CLDN14, CLDN4, CLIC4, CLIC5,
CLIC6, CLINT1, CLIP1, CLK3, CLSTN1, CLTC, CMPK2, CMTM4, CMTM6, CNFN, CNN3, CNOT1, CNOT8, CNP, COBLL1, COG1, COG2, COL6A1, COMMD3, CORO2B, CORO6, COX4I2, COX7A1, COXFA4L2, CPNE8,
CRADD, CREB5, CREBL2, CREM, CRK, CROCC, CRY1, CRYL1, CSNK1A1L, CSTF1, CTDSPL, CTSC, CTTNBP2, CWC22, CWF19L1, CXADR, CXCL12, CYB561D1, CYP1A2, CYP1B1, CYP20A1, CYP27A1, CYP2A6, CYP2R1, CYP46A1,
CYP51A1, CYSLTR2, DACH1, DACT1, DBNDD2, DCAF7, DCAF8, DCBLD2, DCDC2, DCLK1, DCLK3, DCLRE1C, DCP2, DCT, DCTD, DDIT4, DDX11, DDX20, DDX3X, DDX50, DDX59, DDX60L, DEDD2, DENND1A, DENND4A,
DEPDC1, DERL1, DFFA, DHPS, DHRS7B, DHX40, DIAPH3, DIP2A, DISC1, DISP1, DLC1, DLEC1, DMAP1, DNAH14, DNAH2, DNAJB12, DNAJC11, DNAJC12, DNAJC15, DNAJC6, DOCK7, DPY19L3, DRC8, DST, DUS3L,
DUSP10, DUSP5, DUSP6, DYNC1H1, DYNLL1, DYNLRB2, DYRK1A, DYRK1B, E2F6, E2F7, EBF2, ECE1, ECH1, ECHDC2, ECHDC3, ECHS1, ECT2, EDEM3, EDIL3, EDN2, EEA1, EEF2K, EFEMP1, EFNA1, EFNA3,
EFNA4, EFNA5, EFNB2, EGLN1, EHD3, EIF2B3, EIF3A, EIF4B, EIF5, ELF3, ELOVL2, ELOVL5, EMILIN3, EML1, EML2, EML4, EMP3, ENAH, ENC1, ENO1, ENPEP, ENPP2, EPB41, EPB41L5, EPC1,
EPC2, EPCAM, EPHA4, EPHA7, EPHB4, EPM2A, EPS15, EPS8, ERC1, ERCC1, ERF, ERH, ERRFI1, ESYT1, ETAA1, ETS1, ETV3L, EVI5, EVPL, EVX2, EXD2, EXO1, EXOC2, EXOC4, EXOC6B,
EXOC7, EXPH5, EXT1, EXTL2, EYA1, EZH2, EZR, F11R, FAAH, FABP2, FADS2, FAM110A, FAM117B, FAM135A, FAM156A, FAM168A, FAM181A, FAM184B, FAM20B, FAM76A, FAM81B, FAM89A, FANCL, FAT1, FBL,
FBXL14, FBXO11, FBXO16, FBXO17, FBXO22, FBXO27, FBXO28, FBXO31, FBXO34, FBXO42, FBXO47, FBXO5, FCGR2A, FCGR3A, FCRL5, FGD4, FGF9, FGFR2, FGGY, FGL1, FH, FHOD3, FILIP1, FILIP1L, FKBP2,
FKBP5, FMN1, FMN2, FMNL2, FN1, FNDC3A, FNIP2, FOSB, FOSL2, FOXC1, FOXD1, FOXD2, FOXH1, FOXJ3, FOXK2, FOXN2, FOXN4, FOXO3, FOXP1, FOXP4, FRAT2, FRMD1, FRMD4A, FRMD6, FRS2,
FUBP1, FYN, FZD1, FZD4, FZD8, GAB1, GABARAPL2, GAD1, GADD45B, GAL, GALK1, GALNT4, GALNT7, GAP43, GAS1, GAS2L1, GATA3, GBX2, GCLC, GCLM, GCM1, GCNT2, GDAP2, GDNF, GEMIN7,
GFPT1, GFRA3, GGA3, GGNBP2, GH1, GLB1L3, GLCE, GLI1, GLI2, GLI3, GLP1R, GLUL, GMDS, GMEB2, GNAL, GNG8, GNGT2, GNL1, GOLGA6A, GOLGA8A, GOLIM4, GOLM1, GOPC, GORASP2, GOSR2,
GPAM, GPATCH3, GPATCH8, GPBP1, GPBP1L1, GPC3, GPC6, GPN3, GPR12, GPR39, GPR4, GPR55, GPR84, GPX5, GPX6, GRAP, GRB7, GREB1L, GREM2, GRHL3, GRID1, GRIP1, GSG1, GSK3A, GSPT1,
GSTO1, GTF2A1, GTF2B, GTF3C5, GUCY2D, HAAO, HADH, HAND1, HAS2, HCRTR2, HDGF, HECA, HECTD1, HECTD2, HEPHL1, HERC2, HES1, HES4, HES6, HEXIM1, HEXIM2, HEY2, HFM1, HGF, HHAT,
HHEX, HIBADH, HIVEP2, HLX, HMG20A, HMGA2, HMGB2, HMGN2, HMGN3, HMGN4, HNF1B, HNRNPA0, HNRNPA3, HNRNPL, HNRNPR, HNRNPU, HNRNPUL1, HOMER2, HOOK1, HOXA13, HOXB13, HOXD11, HOXD3, HP1BP3, HPN,
HRK, HS1BP3, HS2ST1, HSF2, HSPA4, HSPA8, HSPB1, HUWE1, HYLS1, IARS2, IBTK, ICA1, ICA1L, ID2, ID3, IDH1, IER2, IER5, IFI6, IFNAR1, IGF1R, IGF2BP1, IGF2BP3, IGFL4, IKZF2,
IL17F, IL6ST, ILF2, IMP3, IMPA2, IMPACT, INO80D, INTS4, IPO11, IQGAP3, IRF2BP2, IRF8, IRS1, ISYNA1, ITGA4, ITGB1, ITPKB, ITPR1, JARID2, JMJD4, JOSD1, JOSD2, JUND, KATNA1, KATNAL1,
KATNB1, KBTBD2, KCNAB2, KCNC2, KCNC4, KCNK1, KCNK18, KCNK6, KCNMA1, KCNV2, KCTD1, KCTD3, KCTD6, KDELR3, KDM1A, KDM3B, KDM4B, KDM4C, KDM5A, KDM5B, KDM6B, KGD4, KHDC1L, KHK, KIAA1328,
KIAA2013, KIF11, KIF13B, KIF23, KIF2C, KIFAP3, KLF4, KLF6, KLF9, KLHDC9, KLHL15, KLHL36, KLHL8, KLRK1, KPNA2, KRAS, KRCC1, KREMEN1, KRT8, KRTAP5-11, LAMA3, LAMA4, LAMB1, LAMC1, LANCL2,
LAPTM4A, LARP1, LBR, LCA5, LCMT1, LCOR, LDB1, LEFTY2, LEMD3, LEPROT, LETM1, LETMD1, LGALS3, LGALS8, LGMN, LGR5, LHCGR, LHFPL2, LHX2, LIG1, LIG3, LIM2, LIN28B, LIN52, LINGO1,
LIPT2, LMAN1, LMNA, LMNB1, LMNB2, LMO4, LMO7, LMOD3, LMX1B, LNPEP, LOXL1, LPAR1, LPCAT3, LPIN1, LRFN3, LRIG3, LRP12, LRP2, LRP3, LRRC37A3, LRRFIP1, LRRTM4, LSM14A, LSM5, LSR,
LSS, LTBP4, LTV1, LUC7L3, LYPD3, LYPD6, LYST, LYZL1, MAD1L1, MAF1, MAFB, MAML2, MAML3, MAMSTR, MAN1A2, MAP2K6, MAP3K1, MAP3K14, MAP3K4, MAP3K5, MAP3K7, MAP3K9, MAP4K3, MAP9, MAPK1,
MAPK4, MARCKS, MARK1, MARK4, MAST4, MAT2A, MATN4, MAZ, MBD6, MBOAT2, MCF2L, MCOLN2, MCOLN3, MDFIC, MDH1, MDM2, MDM4, MECOM, MED13, MED4, MEF2A, MEIS1, MEIS2, MEMO1, MEN1,
MEOX1, METTL13, MEX3A, MEX3B, MFAP3, MFF, MGAT5B, MIA3, MICB, MIDN, MIOS, MITF, MKI67, MKX, MLEC, MLLT10, MMACHC, MME, MN1, MNT, MNX1, MORF4L1, MPZL1, MREG, MRO,
MRPL24, MRPL48, MRPS27, MRPS33, MRPS35, MSI2, MSL2, MSX2, MTF2, MTMR6, MTNR1B, MTUS1, MXI1, MYC, MYL12B, MYLIP, MYO10, MYO1B, MYO5B, MYO6, NAALAD2, NAGLU, NANOS2, NAV1, NAV2,
NBAS, NBPF14, NCOA2, NCOA7, NEDD4, NEDD4L, NEDD9, NEK2, NELL2, NEO1, NEUROD2, NFATC2IP, NFATC4, NFE2, NFE2L1, NFIA, NFIB, NFYC, NHEJ1, NHLRC2, NIPBL, NKAIN2, NKPD1, NKX2-3, NKX6-2,
NMT1, NOC3L, NOLC1, NOSIP, NOSTRIN, NPHP1, NPHP4, NPM1, NPPB, NPTN, NR2F1, NR2F2, NR3C1, NR3C2, NR4A3, NR5A2, NRP1, NRP2, NRXN3, NSFL1C, NSMCE2, NSMCE4A, NSUN3, NSUN4, NT5DC1,
NTN3, NUAK1, NUCKS1, NUDT4, NUFIP1, NUMBL, NUP133, NUP155, NUP98, NUSAP1, NVL, OAZ1, OCLN, OLIG3, OPA3, OPTC, OR1D5, OR1F1, OR4D9, OR6S1, ORMDL1, OSBP, OSBPL1A, OSBPL5, OSBPL6,
OSBPL9, OSR2, OXCT1, P4HB, PABPN1, PAFAH1B1, PAFAH2, PAG1, PAK4, PARK7, PARP16, PAX6, PAX9, PBX1, PBX3, PCBD2, PCBP1, PCDH18, PCGF1, PCK1, PCYOX1L, PDCD4, PDE10A, PDE11A, PDE4DIP,
PDE5A, PDE6D, PDIK1L, PDLIM1, PDZRN4, PER1, PEX2, PFKFB3, PGAP1, PGLYRP1, PGRMC2, PHACTR1, PHB2, PHF1, PHF12, PHF3, PI4K2A, PIGB, PIGH, PIK3IP1, PIK3R1, PIK3R2, PIK3R3, PIM1, PIP4K2A,
PITPNC1, PITX2, PKD1, PLA2G4C, PLA2R1, PLCB2, PLCD3, PLCL2, PLCXD2, PLD4, PLEKHG2, PLEKHG5, PLEKHG6, PLEKHM3, PLIN2, PLK4, PLLP, PLS3, PLXNA2, PMF1, PMVK, PNRC2, POC1A, POC5, POLK,
POLR2A, POLR3E, POLR3GL, POMP, POU2F1, POU3F2, POU3F3, POU4F1, POU5F2, POU6F2, PPIAL4E, PPIB, PPM1B, PPM1G, PPM1H, PPP1CC, PPP1R12A, PPP2R5A, PPP2R5C, PPT1, PPY, PRDM10, PRDM13, PRDM14, PRDM7,
PRDX1, PRDX4, PRICKLE1, PRIM1, PRKAB2, PRKAG2, PRKCA, PRKCQ, PRKD1, PRKG1, PRMT5, PRNP, PRODH2, PRR12, PRR14, PRR7, PRRT2, PRSS12, PRSS16, PRSS22, PRX, PSEN1, PSEN2, PSG5, PSTPIP1,
PTAFR, PTK2, PTMA, PTMS, PTP4A1, PTP4A2, PTPN14, PTPN21, PTPN4, PTPRA, PTPRG, PTPRH, PTPRJ, PTPRK, PTPRO, PTPRS, PTPRU, PTTG2, QSER1, RAB11A, RAB13, RAB2A, RAB34, RAB3C, RAB4A,
RABGAP1L, RAD54L, RAD54L2, RAET1G, RAF1, RAI14, RALB, RAP2B, RASEF, RASGEF1B, RASSF3, RASSF9, RBBP5, RBCK1, RBM15, RBM17, RBM24, RBM26, RBMS1, RBMS3, RBPJ, RCC1, RCN3, RCOR1, RCOR3,
RCSD1, RCVRN, RDH10, RDX, REEP3, REP15, REPIN1, RERE, REV3L, RFWD3, RFX6, RGMB, RGS12, RGS16, RGS6, RGS7, RGS9, RHBDL3, RHOQ, RHOU, RIC8B, RIMKLA, RLF, RNASE4, RNF144A,
RNF187, RNF207, RNF215, RNF217, RNF43, RNFT2, RNGTT, ROBO1, ROBO2, ROR1, RPA2, RPL22, RPRML, RPS19, RPS19BP1, RPS26, RPS8, RPS9, RRBP1, RREB1, RRM2, RSBN1, RSPO2, RSPO3, RSRC2,
RUNX2, S100A10, S100PBP, SACK1A, SACK1B, SACK1E, SACK1F, SACS, SALL1, SAMD11, SATB2, SAV1, SBNO1, SCGB1C1, SCHIP1, SCN4B, SCNM1, SCRN1, SCRT1, SCYL3, SDC3, SDK1, SEC11A, SEC23IP, SECTM1,
SEL1L, SEMA3A, SEMA3C, SEMA4B, SEMA4C, SEMA6A, SEMA6D, SENP6, SEPHS1, SEPHS2, SERTAD1, SERTAD2, SERTAD3, SESN1, SETBP1, SETD1A, SETD6, SETD7, SF3A3, SFMBT2, SFPQ, SGCA, SGIP1, SGK1, SGMS1,
SGPP2, SH2D4A, SH3BP4, SH3GL3, SH3GLB1, SH3RF1, SHF, SIGLEC15, SIGLEC16, SIKE1, SIL1, SIM1, SIM2, SIPA1L3, SIRT1, SIRT4, SIX1, SIX2, SLAMF7, SLC14A2, SLC19A2, SLC1A1, SLC1A5, SLC22A4, SLC23A2,
SLC25A3, SLC27A5, SLC2A1, SLC2A3, SLC2A8, SLC33A2, SLC35B2, SLC35D1, SLC38A1, SLC39A11, SLC44A5, SLC47A1, SLC4A3, SLC6A6, SLC7A10, SLC9A6, SLCO5A1, SLIT1, SLIT2, SLITRK5, SLN, SMARCA2, SMARCD1, SMARCD2, SMC3,
SMG5, SMG7, SMNDC1, SMO, SMOC1, SNAI1, SNCA, SNED1, SNIP1, SNTB1, SNTG1, SNX29, SOBP, SOCS2, SOCS3, SOCS6, SORBS1, SOS1, SOX13, SOX21, SOX5, SOX9, SPAG6, SPEN, SPHK1,
SPHK2, SPINT2, SPP2, SPR, SPRED1, SPRED2, SPRY1, SPTB, SPTBN1, SQSTM1, SRCAP, SRCIN1, SRGAP3, SRGN, SS18, SSBP2, SSBP3, SSPN, SSR1, SSU72, ST3GAL2, ST3GAL5, ST6GALNAC3, STAM2, STAT1,
STAT5B, STIL, STK11, STK35, STRA6, STT3B, STX11, STX8, SUPT3H, SUPT7L, SUV39H2, SVIL, SYDE2, SYP, SYT15, SYT4, TAAR9, TAB1, TAB2, TAF15, TAF5, TAGLN2, TAL2, TANC1, TAOK1,
TARBP1, TARS2, TATDN1, TBC1D5, TBC1D7, TBC1D8, TBC1D9, TBCA, TBCC, TBCD, TBL1XR1, TBX15, TBX18, TBX3, TBX4, TCF12, TCF3, TCF4, TCP11L2, TES, TESK2, TET1, TEX14, TFAP2A, TFAP4,
TFCP2L1, TFPI, TGDS, TGIF1, TGIF2, THAP2, THAP9, THEM4, THEMIS, THRAP3, THSD4, TIAM1, TIAM2, TIMM22, TIMM50, TIPE1, TK2, TLE2, TLE3, TLE6, TLX1, TMBIM4, TMBIM6, TMC7, TMCO1,
TMED5, TMEM102, TMEM106A, TMEM107, TMEM117, TMEM131, TMEM132B, TMEM160, TMEM17, TMEM174, TMEM18, TMEM181, TMEM205, TMEM69, TMEM72, TMPO, TMTC1, TMTC3, TMTC4, TNNI1, TNNT1, TNPO2, TNRC18, TNRC6C, TOB2,
TOM1L2, TOMM40, TOR1AIP1, TOR1AIP2, TP53BP2, TPD52, TPD52L1, TRA2A, TRADD, TRAF3IP2, TRAFD1, TRAPPC3, TRIB1, TRIB2, TRIL, TRIM10, TRIM11, TRIM27, TRIM33, TRIM36, TRIM41, TRIM7, TRIO, TRNAU1AP, TRPC7,
TRPS1, TSLIG1, TSPAN15, TSPAN3, TSPAN5, TSPYL2, TSPYL4, TTC23L, TTC32, TTC39A, TTC9C, TTF2, TTLL2, TTLL6, TUBA1B, TUBA1C, TUBB2A, TUSC3, TUT1, TXLNG, TXNIP, U2AF2, UACA, UBC, UBE2E2,
UBE2Q1, UBE2R2, UBE2S, UBXN11, UCHL5, UGCG, UHRF1, ULK1, UNC5B, UNC5C, UNC5CL, UROD, USP1, USP12, USP24, USP25, USP3, USP5, USP9X, UVRAG, VAPA, VAV3, VEZF1, VGLL4, VIM,
VPS45, WDR26, WDR64, WDR7, WDR74, WDR77, WDR81, WDTC1, WEE1, WNK1, WNT10A, WNT16, WNT5A, WNT6, WRNIP1, WT1, WWTR1, XRCC4, YAF2, YEATS4, YPEL5, YTHDF2, ZBED5, ZBTB10, ZBTB16,
ZBTB2, ZBTB32, ZBTB40, ZBTB41, ZBTB45, ZBTB7B, ZC3H4, ZC3H7A, ZCCHC7, ZDBF2, ZDHHC14, ZDHHC20, ZFAND3, ZFAT, ZFHX3, ZFP30, ZFX, ZFYVE1, ZKSCAN2, ZMYND11, ZMYND8, ZNF143, ZNF165, ZNF175, ZNF181,
ZNF184, ZNF213, ZNF219, ZNF227, ZNF23, ZNF24, ZNF302, ZNF311, ZNF331, ZNF33B, ZNF345, ZNF358, ZNF362, ZNF384, ZNF385A, ZNF391, ZNF395, ZNF407, ZNF48, ZNF503, ZNF507, ZNF516, ZNF518B, ZNF524, ZNF536,
ZNF552, ZNF561, ZNF580, ZNF582, ZNF608, ZNF609, ZNF623, ZNF629, ZNF639, ZNF646, ZNF688, ZNF703, ZNF770, ZNF771, ZNF780A, ZNF782, ZNF786, ZNF787, ZNF790, ZNF839, ZNF846, ZP2, ZRANB1, ZSCAN2, ZSCAN23,
ZSWIM6, ZZZ3
